GO term: L-histidine transmembrane import into vacuole
Species: Nakaseomyces glabratus CBS 138
Database: Gene Ontology annotations
Description: The directed movement of L-histidine into the vacuole across the vacuolar membrane.
Identifier: GO:0090513
Parent terms: is a basic amino acid transmembrane import into vacuole; is a L-histidine transmembrane transport; is a L-histidine transport
Aspect: biological process
Evidence codes: IEA electronic annotation

Genes annotated directly (1):
- CAGL0G03619g: acts upstream of or within, IEA
